Organism: Homo sapiens
Source: TFLink, small- and large-scale evidence (part 4 of 5)

Targets, continued:
TMEM59L, CHTF8, LRRC41, PLPPR3, TRIM7, CCDC39, ULK3, ATF1, VPS26C, ANK1, RASIP1, TRIM62, ISL2, INVS, KLK2, PAPOLA, GNG11, KCP, ADAMTS16, GRINA, FAM163A, MLX, ZDHHC5, PAWR, FNIP2,
ANGEL1, KDELR2, SYN2, ZCWPW2, ZBTB20, NFKBIL1, AP4E1, LAMTOR1, VSTM2A, H2BC3, WDR62, WSCD2, LRRC58, MBNL1, MAP1LC3A, TK2, TCTN2, TGDS, FGF5, E2F8, DICER1, MGAT5, FER1L5, ZDHHC13, KLHL17,
SSTR3, SKAP2, GRIN2B, RHEB, COL25A1, ACSL3, SRM, DLG4, KRT10, STMN3, LGALS8, JPT2, SLC4A7, HAS1, ATP9B, PTPRK, RNF181, FAM219A, PLBD1, DNMT1, CGB2, PIR, EMC3, PDE9A, GPR137,
LDHC, EFNA5, HOXC13, PSMC4, ACTR5, SEH1L, ZNF507, LRRC10B, ALOX15, KRABD4, LOC101059915, HAUS1, GET3, OTUD4, ABRACL, RAB11FIP2, VPS13A, EDRF1, SAMD4A, TIGD1, RESP18, STAT2, MRPL54, TRPV4, HSPE1-MOB4,
PALD1, ODAD2, CA11, ZNF471, QTGAL, TSPAN32, TAF1D, C11orf52, NFKBIB, LSM14B, PCSK9, MPC1, OBSCN-AS1, SNAP47, LAMTOR4, LCP1, BRSK2, TH, TM9SF4, CA8, KCNMA1, KDM8, UBAP2, ZNF669, PRPSAP2,
SPON2, NIN, RAD51D, GNA14, AQP5, RPL14, SMAD2, CXCL12, MED6, ST6GALNAC1, BTNL9, AK7, VPS35L, CGGBP1, ZNF776, RECK, ULK1, PDE3A, EXOSC2, RAMP2, ZFYVE9, TC2N, METTL2A, TMEM107, ZNF436,
PDIA3, DNAI4, GPAT3, EPOR, APOL4, LRFN2, CRTC2, CCDC6, FLNC, AQP8, CACNA2D2, TTPAL, PLCG2, ADCYAP1R1, PRPF40B, SURF2, UHRF2, ZNRF3, C1orf53, MICOS13, POLDIP2, CHURC1-FNTB, CDKN2A, CD24, SCNN1G,
PHKA2, LHFPL3, CCDC174, ACTR1B, ZNF774, REST, RBM20, METAP1, NOL11, EZR, EYA4, TUBB1, SECTM1, SS18L1, IL27RA, SPECC1L, CHRM1, HSCB, FOXF1, CATSPERE, C19orf25, CABYR, ZNF571, GALNTL5, NUCKS1,
PYGL, ATP8B3, ZNF783, DMRTC2, CHRM2, RPL38, ESRP2, AAMDC, NOLC1, TRBV7-9, HS3ST1, TATDN3, TERB2, GLO1, RASSF7, ODAD3, SCYL1, CAV1, CDC50A, HIRIP3, IKBIP, KCTD14, SNRNP27, METTL9, TFF1,
TTLL7, NTHL1, SPRY2, LARP1B, IL17RD, DENND5B, ARAP1, PLEKHA1, AHDC1, STX1B, ART5, OPN4, TTL, MSH4, GRSF1, STT3B, C1orf74, MTFR1L, VRTN, KDM3A, FAXDC2, STRN, PIP5K1A, BMERB1, KEAP1,
CCDC15, SLC5A11, LSM5, C3orf85, TNNC1, ZNF112, ETV5, STAR, RSPO4, ANKRD46, FHIP2B, CPLX3, RTL6, CA3, WWC1, ZCCHC4, PLOD2, MAPK8IP1, MDM4, KIF9, GALR1, TCTA, BRWD3, HM13, DKC1,
CD247, SELENOV, AKAP9, UBE2S, SPATA33, ZNF510, PREX1, ANO9, NCDN, MAP2K5, DMWD, IL17C, NFX1, ARHGEF4, FNDC1, RHOQ, CST6, WIPI2, SNORC, DONSON, CNOT2, LRATD2, ABTB3, INAFM2, MYOCOS,
SELENOT, DVL1, EXOC8, MANEA, RBMXL3, CLEC2L, ARFGAP1, GEMIN4, ZC3H12D, TMEM255A, IRF2BP2, IQCC, HGD, ITGA6, TNS2, PIK3R5, SEC14L2, MEF2D, LSM6, MSN, NCR2, PWP2, EXOG, FLT3LG, ERCC6,
CCDC43, TMEM143, PRCD, VPS11, SLC25A14, NRDC, CDS2, TMEM200A, TLL1, TMEM247, IQCE, ZSWIM4, TRAPPC3, ARCN1, TTC27, SRPRA, PRKCZ, DDX19A, ZBTB2, INPP5J, PRMT2IP, TMEM144, ST8SIA5, RASSF4, COL8A2,
WDR18, JKAMP, ASPHD2, BAMBI, CYP26B1, ASIC3, MAOB, FAM187A, NCOA4, CDKN3, PTGER4, STK38, POLH, UBXN2B, TLX1, CLDN11, PRKX, EPHB3, ZNF670, THSD7B, LHCGR, RBM3, SOBP, RNF223, CYP20A1,
TSPYL2, RPS11, B3GAT2, ST7L, SPIN2B, HOXB7, KIAA0319, ZNF484, CDK6, ZNF136, KIFBP, UBL5, SLC35B3, MRPS11, PSMD4, NPNT, LHFPL7, CTNNBL1, PLEKHN1, SYF2, SDR39U1, DNAJC16, STOML2, DNAJC25, ECH1,
PACSIN3, ATP5ME, MFHAS1, ATXN1, ATP8B1, FNDC3B, CREB3L3, WASF2, C11orf24, TARS3, DMRTA1, MTARC1, EPB41L4A, DOK6, ENTPD5, CRBN, SMDT1, KANTR, TGFBI, KCTD1, LEFTY1, LIMS2, LRP5L, TRANK1, RBM6,
PPP2R5B, RNF41, ZNF233, MTCL3, POP5, GPR161, COLGALT1, ZNF691, CD2AP, PNRC1, SGCB, TXNDC12, C3orf52, OXSR1, HSBP1, COA5, PELP1, WBP2, ZNF763, CNOT4, TMTC3, CHRM4, CBLN1, INSM1, TP73,
HESX1, KDM4D, DOC2A, BBS5, MFN2, DPEP1, CCDC85B, ELF2, MLH1, PDE6B, SPATS1, OSGEP, CYRIA, PLOD1, C22orf23, COX7A2, C20orf204, CSF1R, ENGASE, SCO2, AAGAB, CLPB, ZNF578, PLXNB1, MRPL45,
TPM1, C2orf92, SEC22A, C8orf88, GFY, PRKG2, ZNF468, SLC41A1, NCOA3, PTPRS, TESMIN, SENP3-EIF4A1, SNRPF, CAMKMT, FEM1C, GPATCH2L, ENAH, DGKZ, KLHL29, RORB, VPS28, SNX16, ZNF143, LNPK, ZNF263,
CRPPA, TRIM32, KLHL22, BICRA, COP1, SNRPG, DLST, RPUSD1, CIMIP5, USP25, ALPL, SLC6A15, MTRFR, MAPK8IP2, HMGB1, NOS1AP, PRKAR1A, FMN2, RMI1, UBXN8, SLC50A1, ZFP90, SECISBP2L, REEP2, DDX60L,
STRADB, DPH7, SMC6, ACP6, SERTAD1, CCSER1, TATDN1, EIF2AK3, PTPA, WIPF3, VGLL2, D2HGDH, ISOC1, PPP2R5E, NDRG1, ERI1, COPS7B, SCYGR3, RCC2, CHD2, NRP2, SENP3, LASP1NB, TPPP, PREPL,
SCAF8, CNST, METTL17, ZNF79, ATP8B2, NCAM1, RRM1, SLC25A51, SPOP, ARRDC4, PCSK1, SMYD3, ADRM1, USP48, STAG1, TNFAIP3, ZNF610, CREB3L2, MEIOC, MRO, CNMD, RILPL1, RNPC3, TRAJ6, TYROBP,
PSMA6, KANK2, SEPHS1, SLC49A4, FAAP100, CMTR2, TAF8, KALRN, CD200, APOC2, TYW2, LCA5L, C4orf33, TRIM9, AGTPBP1, MFSD1, FFAR2, GPR146, BET1, GAS2, CR2, NEIL3, ZNF416, MRPS21, USP42,
VILL, CTDSPL2, TAS2R41, KRAS, PYGO2, TMEM214, EIPR1, TAF5L, MME, DUSP26, ZNF33B, OAF, TMED4, CRYL1, RCC1, FER, PEX19, TEKT2, TRBJ2-2, CHMP4C, FIBCD1, SLC4A11, TLDC2, NEO1, CALB1,
DNAJC22, DDX11, GLDN, EFCAB11, TRPS1, HES7, DCDC2, PDE11A, TNS3, MRPL36, TRMT1, HIPK2, PACC1, ZNF655, ATAD2B, BCAM, ASIC4, TTC23, RPN2, RALYL, TRNP1, TCAF1, GORASP2, DHFR2, ITGA11,
GNL3, KIAA1755, ATXN10, ZBTB5, DDX6, CANX, AP1M2, QSOX2, MRPL4, ELP6, PCDH7, ISCA2, RPS6KA3, PLPBP, DLGAP3, C2CD5, MCM9, RREB1, ZNHIT2, HMGCS1, ACAD11, CCDC106, YWHAG, SEMA4F, DPM2,
CFAP73, ARHGAP45, SYT9, CENPT, POLL, KRT8, ZNF18, PHF20L1, C17orf100, GLI4, MLYCD, ZNRD2, IRF7, SPDYA, CDCP1, HUS1, MAPK10, DPH2, ANKRD20A3P, IREB2, ZSCAN20, CACYBP, ZBTB18, CTNNB1, TKT,
ARHGAP21, EEF2KMT, KANSL2, SETBP1, SOWAHD, CELF6, ZIC1, THNSL1, PTPRM, RRP15, TOM1L2, KLF6, CALM3, KLHL20, BUB3, CT45A1, SYK, VCF2, SRSF11, ALG3, SERPINB6, FARP2, C6orf136, SACK1A, TDRKH,
RAD17, FPR1, PPP1R13B, MAP3K5, KRT17, RNF166, SLC47A2, PRXL2B, SYCE1, HBA1, CDC42BPG, RBM7, YPEL3, TPX2, RPL39, MFAP3, ATG9A, P2RY6, PLXND1, MAP3K14, EFNB2, SGTA, FYCO1, THOP1, C11orf91,
OSBPL3, INA, DSCC1, AKAP17A, INPP5D, DEDD2, SHISAL2B, AP5Z1, TCEA3, HOXA2, TRBJ2-2P, TYRO3, LMO4, WNK4, PFKFB1, TMEM126A, ORC5, OBI1, DRAM1, NHLRC1, GNG7, DACH1, SLC44A1, CTNND1, KRIT1,
MGST1, ANKRD42, DUT, GAPDHS, AGBL2, CTNND2, RTTN, FAM237A, CPSF3, NUS1, MAP3K11, TONSL, CHAD, ITGA5, CEP162, AGRN, RPL37, PAK2, TCEA1, ZHX1, TXNRD3, TCOF1, MCMBP, SNTB1, SUSD3,
BST1, KHDRBS3, MORN5, NFIB, GALNT4, CRELD2, BMS1, TASOR, FASTK, PIAS4, SURF6, PPP2R3B, ZSCAN12, LRFN4, ITFG2, TEFM, DNAJB14, WFS1, TMEM33, ZNF280D, ZNF568, CACNB2, OAS3, FLOT2, TMEM158,
ITGB4, LRRC20, RPL36, CIAO2A, ASB7, SLC17A8, TEC, DUSP15, SFXN3, OSTM1, NDUFB8, TLK1, CSPG4, PLK1, MAGOHB, TBC1D14, UTP3, TRBJ2-1, FXR2, RDH14, LSM14A, COQ5, CORO7, DTX1, QPCT,
COMMD3-BMI1, ZBED3, CCAR2, CPSF1, DPEP2NB, DUS3L, BRD1, RAB24, ALDH4A1, IZUMO2, ADI1, EPHA5, BOD1L1, KRTAP10-2, E2F2, RFX2, ESRRA, L3MBTL2, CCDC51, PATL2, ZNF746, PRTN3, TADA2B, AKAP3, RARG,
STT3A, SERINC3, RPF1, AMPD2, PTGER1, GDPD3, CTNS, PDE4D, NDUFA8, SMG6, CYB561D2, AP1AR, SLC36A4, P2RY1, SYT6, ZFYVE26, PTP4A2, HOXB8, ZNF48, COL5A1, GPC5, ATRNL1, WDR1, ZMYM2, RNF187,
VTI1B, ARHGAP11B, P3H2, HAP1, GOLM2, WNK3, PTPN4, SPN, NXPH3, ALAD, ZMAT1, PEX2, ZNF354C, TMEM18, DDA1, HOOK1, MOSPD3, HHAT, ICE1, ABAT, CDKN2D, MSX1, MOS, MTMR12, ZNF814,
TLNRD1, STXBP5L, BBS1, RNF113B, GALNT10, FAM174C, CDC20, FAM174B, KCNIP3, NDUFB9, SERINC2, INPP5E, CCDC22, IKZF5, MAFF, MOV10, NLGN4X, RUNX2, SERBP1, NDUFA12, AVIL, TMEM14C, FSIP1, ADD3, CFAP97,
USP37, SLC7A2, ZC3H15, ENY2, RELA, MUC3A, PSD4, LAPTM4B, HADH, LZIC, H1-3, ADAM10, NENF, ZCCHC7, ATXN7L3, PAG1, PSMD2, CEP57L1, ENPP7, CTPS2, AHNAK, ITSN2, FOXA3, SF3B3, SLC35C1,
SAMD15, SNED1, PTGR1, FGF10, POGZ, ALG10, MORC4, ATM, WBP1L, SIRT6, FUCA2, RAB3C, KIF3A, SPRYD3, TUBG2, CNTD1, ESYT3, RSPH1, RHOV, ARSI, RPS10-NUDT3, CCDC167, CFAP69, CXCL3, ALG11,
APBB1IP, RETREG3, CDC42EP4, MTIF2, SSR3, COL5A3, THOC3, SLC26A11, ZSWIM1, CPE, ATP2B2, TMEM184B, RIBC2, CHCT1, ZMYND8, CDO1, ACTRT2, RNF115, SP1, ZSWIM6, FAM168A, GPNMB, SUZ12, VGLL4, SACK1G,
NONO, EPHA3, IL1B, TRIOBP, RAVER1, CYBRD1, B3GAT3, FBXW2, STK32B, PARP6, LYRM1, ZFP92, BDNF, TSTD2, NOTCH3, UBE2G2, PHKB, CES4A, POFUT4, CYTH3, MRPL47, CDC37L1, POLR3B, ZZEF1, POLR2K,
CCDC112, APOOL, BRMS1L, PCMTD1, YY1, RAC1, CITED1, UBA52, SP4, SEMA6A, HCN2, SRPK1, MTOR, SCN11A, FA2H, PDE1B, LYRM4, RAD1, HNRNPA1, PLEKHG1, SLC26A1, GPR139, PSAP, RPS19, CASP6,
CASR, MYB, RBPJL, ALDH3A1, TTC9B, ZNF251, ZNF785, RAB27A, PFDN2, SVBP, PIGZ, ETNK1, DSCR4, CALM1, PCDHGB1, RAB36, TLE4, PYCARD, RBM33, SCAF11, FILIP1L, TLR10, PRSS56, ITGB3, PNMA5,
KREMEN1, MISFA, PSMA5, PRXL2C, NSMAF, SLC2A8, DNAJC19, GNG4, MITF, TIMP3, CKAP5, HMX1, TBX2, GPRIN2, TFAP2A, ATP5MG, HYCC2, DRG1, CRNKL1, CD72, RPS6KA5, NR2F2, PPFIBP2, NRIP2, PTGFRN,
CCND1, SFI1, EPDR1, PKNOX2, ZDHHC17, LIPH, PDCD7, GARNL3, FIGLA, KCNA5, ZFP91, DLK2, MCFD2, ASB3, SNRPA1, SLC35H1, TSG101, WNT8A, RYR2, FKBP1A, CHCHD1, PPM1M, UBE4B, KMT5A, MX1,
CSKMT, NUPR1, DPYD, FUBP1, ALG13, SPHK1, KDF1, CLK2, INHBB, TMEM179, PBXIP1, USP8, ZNF443, MEAF6, MCM5, NECAB1, SRRM2, TSPAN13, ALAS1, PCBP1, SOCS5, SLC25A53, CFAP300, RRP8, BCL10,
EGFL8, MBOAT7, NCS1, CC2D2B, SIAH2, VPS8, SRPX, CRTC3, SBF2, C4orf36, SPATA7, MRPL15, RBM42, GPX1, PLEKHG5, PLAUR, CSNK2A2, YRDC, CNKSR3, COLGALT2, PHF12, MGST2, HYPK, IL17RA, BUB1,
CIRBP, SACS, FASTKD2, MRFAP1, CES2, APLF, FAM241A, IL12B, SCRN3, BRIP1, HSPB8, EIF4ENIF1, CEP85L, ZNF813, NR2F1, PGM2L1, SLC9A7, GRM4, GDPD1, UBE2V2, ARMCX6, FRMD4B, UBP1, OPTN, MANSC1,
PROSER1, TXNRD1, ARFRP1, MORN3, LRRC28, ZNF148, PARD6G, ATP13A2, UBAC2, PPP4R4, DYNLT4, NDUFAF7, SPINT1, NKX1-2, SENP8, INF2, MSTO1, SLIRP, KBTBD3, TYMS, USP45, TEX29, NKX2-3, TOGARAM1, IRF3,
ZC3H4, TCEAL1, KCNJ11, XRCC5, XIAP, CPT1C, POTEF, LRP11, PLXDC1, VAT1, ZNF347, NPHP3, BFSP1, GNS, RTF1, MBD4, PAK4, IRX6, PDZD9, MRPL41, FCHO2, GRIK4, RGS20, METTL1, S100A2,
ZNF595, LYST, MT1H, NTMT1, APCDD1, VIRMA, GALNT11, CITED2, SOWAHA, ARL2, XKR4, ZNF668, CPNE7, CDC25C, PKHD1L1, SLC35D4, HNRNPK, TTLL1, EGR3, STXBP2, NOP16, CDK17, SRSF9, CARD9, C1GALT1C1,
HBM, SLC10A4, TMEM72, CFAP58, JADE3, ADAR, ZNF324B, PARP3, ZNF845, SEMA6B, SDE2, C8G, ZNF350, FTH1, ANXA4, SPTLC2, C2CD4B, ZDHHC4, NCAPG, MKX, ID4, ETHE1, SPX, RHOBTB1, ISY1,
POMP, AZI2, KIF26A, SEPTIN12, HMX3, TANGO6, KEL, SLC23A2, ZC3H14, FOXD1, GPAT4, RPL10, RAB10, GAS6, SLC13A4, GOLGB1, FAM133B, CUL5, ECHDC3, MPC1L, XPA, UBR2, RBM44, PLGRKT, YIF1A,
RIOK3, OXCT1, ANOS1, ZFAND2B, DYNLL1, SUPT16H, ALKBH2, HEATR6, APCDD1L, DACT3, DDR1, PLCL1, VPS39, FERRY3, TRAF6, ZCCHC24, CAPZA2, EEF2, CIMIP6, GPR107, PER1, NUP133, AOX1, SLC1A2, FKBP6,
PLCL2, RUFY1, CCDC9B, SMUG1, ATP23, NBPF1, SMARCC1, SMPD3, PRXL2A, CCDC27, UMPS, CCDC181, TMEM198, CD8A, HAT1, CAPRIN1, ALKBH4, COMMD7, CRIP3, PSMD11, RBM22, CCDC47, EAPP, SACK1D, TUBB2A,
TINCR, STK32C, RBM15B, USP21, CIAO2B, DRC9, BTRC, ZNF202, TRIO, CLPTM1L, SP7, ZNF454, KCNE3, MIEF1, TSPAN7, ADGRL4, HINT3, OGFRL1, NEK9, SOWAHB, GON7, DNAAF5, RAD23A, NDUFB4, FOXRED1,
HMGN5, IGHMBP2, RABGGTB, CDKN1A, RAB39A, GAB1, NDUFA11, POLR2G, SPOUT1, GALE, TCF20, DMXL1, RBM15, CH25H, NCALD, CABLES1, DOLPP1, IAH1, KCNK9, TSHZ3, EHD1, MINPP1, EMC10, CACNG6, SERPINB1,
CHRNB2, DNAJC4, CRACR2B, ZNF77, PIGK, PLAGL2, KLF10, DNAI2, SPATA32, RGL2, CHIT1, HAUS2, C3orf70, TLL2, DISP2, GATAD2A, PRF1, TRIM47, RPS17, LYPLA2, PIP5K1B, DDX24, HNRNPM, CTIF, GTPBP3,
ZNF526, LYPD5, ZNF821, ZDHHC8, DNAJC25-GNG10, RPL11, DNAH7, IQSEC1, SHC3, PRDM6, CCDC73, CSNK1D, TMEM235, XPO5, HDHD2, TMEM106B, MT3, SLCO1A2, MSRB2, ZPBP2, SGK2, CRHR1, ZHX1-C8orf76, KLHDC8A, GUK1,
KLHL21, DDHD1, RCN1, NDUFA10, CCDC102B, DGCR2, SH2D5, GDAP2, GGCT, DEPDC1, GSS, MRPL50, H2BC15, SPMIP8, BTG2, GNL3L, FLYWCH1, CNTFR, DDX41, KCTD6, VAV1, HOXD9, CCNJ, ARFGEF2, QPRT,
CDHR2, PIN4, RABGEF1, PARS2, TLE2, PDHX, TMEM181, ZNF714, DLGAP4, IL23R, LRRC24, ABLIM2, SPATS2L, TRIP4, NPIPB2, COMMD1, SLC16A10, SUCNR1, PKN3, AIG1, AMMECR1L, ONECUT2, ZNF383, SGO2, PLS1,
B3GAT1, CHST7, PADI4, RPA2, ADRA1D, CALCOCO1, SLC25A19, DHRS11, TMEM132B, DFFA, PRKCQ, MTMR1, GRAMD2A, KRR1, TCF24, MOGS, UCKL1, SIRT1, USP53, ABCE1, TXNDC17, FICD, UBE2D1, GTF2H4, NR2F6,
FOXN3, TRIM36, SRSF8, DEK, ADCYAP1, ACOT13, WSB1, ADPGK, SMIM29, SLC30A5, PPME1, MAP3K10, SUV39H1, UPF1, SRSF6, BIK, COMMD9, SELENOO, HEMGN, DMRT3, TCP11L2, SLC35E2B, PTTG1, ZNF488, WDR77,
PDGFB, IZUMO4, ZNF674, PTCH1, ATP5MC2, PNO1, KIRREL3, FANCE, NUTM1, RPS27, MAP9, PLXDC2, ZNF205, KNSTRN, LGALS4, GNG2, CLMN, KLF5, MED17, UQCRC2, VAMP1, NRDE2, OTUD7B, PRKCD, WDTC1,
CD47, C8orf48, LEMD1, TNFRSF19, RBM23, LEPR, DEDD, EFEMP2, PLEK2, PITPNB, C2orf15, SEC24A, ZNF780A, TMEM131L, ZNF335, TUBA4B, FAM120A, GEMIN5, SART1, PIGBOS1, TRAK1, ANKDD1A, CRLF1, CBY3, GLP1R,
TRBV28, MT1HL1, TMEM179B, DIAPH2, CDK14, ODAD1, PEX6, POGLUT2, SNX2, PTDSS1, RFX3, GPR26, SLC39A9, STAT5A, NIPBL, KDM2A, GARIN5A, PIEZO1, CACNB1, ONECUT1, TRAF1, ATL3, RASEF, NEU1, RBM17,
SETD1B, FAM149A, AJUBA, CDX4, SERPINI1, PLEKHA7, AP3B1, RPRD1A, TMCO6, PPA1, MMACHC, SMAD6, SCML2, C18orf32, CMTM8, CENATAC, C1orf232, MARCKSL1, PPIH, ARL2BP, RNF123, SALL1, ZDHHC24, TFB2M, SENP7,
ELMOD3, ARL14EP, POM121, CFAP299, NFIA, RHOT1, IRF2BPL, SH2D4B, CT62, POLE3, DNAAF3, STIMATE-MUSTN1, YWHAH, H2AC1, KCTD18, BRPF1, CARINH, SH2B1, SELENOS, RABGGTA, MRPL27, CXXC4, TGFB1I1, PRPF6, EMD,
C16orf95, ANO8, B4GALNT3, CDCA5, AGBL4, FBXL9P, ZNF35, CHST10, ANXA3, CASS4, SPARC, GOLT1B, ZBTB48, CENPK, GK5, WRNIP1, WWC2, CHD8, INPP5F, ZNF485, NIBAN3, RPS10, SH3TC2, PREB, ERGIC1,
MTRNR2L1, SMIM10, AKTIP, PCCA, PDE6D, PTPN21, DCP1A, SPATA2, RGS19, S1PR3, RNF167, YWHAZ, EPS15L1, PWP1, JPH4, SLC7A7, VAMP7, GSTZ1, SEMA4A, MPHOSPH10, CDH23, NME6, SUMO1, DNAJC17, OGDH,
PARP11, PPRC1, CDKL1, ZFP30, NEU4, CNR1, MCOLN1, EPHA1, TP53INP1, PRMT6, HCLS1, TAF6, MSANTD1, EN1, AQP3, RC3H2, MATCAP2, KCNT1, CFAP54, TSNAXIP1, SOX11, CLDN10, METRN, MVB12A, PLIN5,
PCSK7, LOXL2, SF3B6, DISP3, CIP2A, PTCHD3, GOPC, KLK1, NFIX, SRGAP3, MYH7, ZFP69, FBRS, DEUP1, GUCY1A2, HROB, ARHGAP22, CHPF2, C11orf21, RSPH3, GCN1, ACTR6, CFAP263, UBN2, UTF1,
DHTKD1, RMND5B, IL5RA, MRPL58, SPC24, SIM2, RNASET2, SH2D1B, VKORC1L1, PSMD14, FIG4, RAB43, PELI2, CCNQ, CDC42, ARL4C, MEF2B, CD46, DPH5, HORMAD1, RTBDN, GPR148, LPIN3, GGT6, BMF,
SYNE4, ACTA2, RPL18, EBF4, AGBL5, SHPRH, PIKFYVE, RABL2B, CPA1, MAP3K12, TXNIP, UBTF, PSMD13, ABCF3, RBBP8NL, CTRB1, PPP1CB, CAND2, FHIP2A, FRMD3, FDXACB1, TMEM176B, ZAP70, SMAD4, TFR2,
DPP9, MRPS23, MPC2, RIOK1, SORCS3, CPS1, NT5M, ZNRF2, TMEM116, ADAMTS9, ANKRD44, KCNT2, EVI2A, PPM1A, BTBD8, LAMTOR3, SSH2, GMPPA, ESAM, SH2D3A, ARHGAP40, SKA3, PSMC1, TOGARAM2, CER1,
MED21, SEMA7A, FAM9A, CBLL1, ATP6V1D, STAT1, SCAMP5, PDZRN3, FEM1A, TBCEL, MYO7A, HSPA1B, RBM26, PPAN, GLCCI1, BMP7, CHERP, FOXE1, GOLGA7B, ZBED4, NBEAL1, S100A16, TP53INP2, DUXB, CA5B,
SLAIN2, NALF1, SLC39A3, COL6A1, EPCAM, RND2, SPATC1L, CEL, TSPAN12, STRIP1, GRM3, RASAL3, ATP5PF, JUP, XPO1, HDDC3, CALML6, TREX2, SCAI, HPCAL4, STOM, PYROXD2, MRPL9, ADPRM, PANX2,
TPM2, TRIM6, NSD1, BANP, CLSTN1, LRP4, PLPP2, PAPPA, RUVBL1, ENTPD3, MRM3, IQGAP1, ACE, CYP26C1, AK9, USP43, MYEOV, CD83, NR3C1, LCORL, CSDE1, TARDBP, CHTOP, NOB1, ELAVL1,
LRCOL1, NHLRC3, HNRNPD, ZNF641, C5AR2, GJD2, TMEM51, DLEU1, ARHGAP27, SLC9B1, FGD4, NPR2, PALM3, MTPAP, PPM1D, ECI2, HMGA1, CKLF-CMTM1, CYP4X1, DRC11L, CLDND1, SCD, AVPI1, FAM91A1, CEACAM19,
DNAAF4, POLE4, SLC27A5, ENPP1, HSPA14, ASPHD1, OLFML2B, WASHC5, ST20, CRYBG2, SWT1, TCHP, RAD51AP2, SF3A3, SLC30A1, HSD17B14, CCNB1, ZNF445, UROS, GPSM2, B4GAT1, MYZAP, CHKB-CPT1B, CRABP2, NT5C3A,
NKX6-2, SFT2D3, KRTDAP, PINX1, BAP18, SYMPK, KHNYN, GPM6B, TIPE1, PTPRF, PTPN7, APBB1, PTGES3, TAF6L, MOK, SLC2A4, RTEL1, KCNMB4, FGF2, KCTD8, PPP4R3B, CFAP276, TRPV2, JRK, ENO3,
SREBF2, SLC46A2, MRPL1, MAPK4, RDX, DPYSL4, ADAMTS20, PCNX2, FDXR, TIMM50, NDUFAF5, ZSCAN9, PPP1CA, PTPRU, RNASE4, ZNF600, SGPL1, CACHD1, TCN2, TMEM205, TSTD1, EFCAB12, SNAP23, RPLP1, EIF2B3,
MIER3, KCNK7, ERCC6L, SLC35B1, CLDN19, SAYSD1, CALCB, LRR1, ABCG1, PCDH12, CDK5, DDAH2, G2E3, NDN, CSTF1, MYORG, UQCRH, NRXN2, SPG11, AKAP11, DOC2B, KTN1, C10orf53, VPS29, PABPC4L,
TMEM255B, AOPEP, JMJD8, TMEM74B, NID1, LEPROT, YTHDF1, WDR91, ELOVL3, KIAA1614, FTCD, SCAMP4, CCKBR, RASGEF1A, SPTAN1, ZNF232, KPNA2, CENPC, VCAN, NMNAT2, POLR3H, MRPS7, TMEM129, SPAG5, PLPP3,
RNF11, STOX1, HENMT1, SHLD3, POP7, APOBR, RASA2, XRN1, CENPH, CERCAM, TTLL4, RNF43, DCAF13, NXPE3, SLC31A1, SLC12A8, GTF3C5, IFT80, DNAJC21, TNFRSF10D, IL15RA, MYO1E, TIPRL, POPDC3, PSMC3IP,
C6orf141, ST3GAL3, ZNF565, RASSF1, ACTN3, CHD1, GYG1, ZNF483, SLC6A5, LRRC34, MSI2, LIN9, ARRB1, EID3, DCXR, MTX3, CNN2, PDE4A, MED24, POLR2F, TPP2, PDE4B, ABCD4, TADA1, ABITRAM,
OSCP1, RPS19BP1, LRRC7, FAM168B, C3orf18, RNF145, SGMS2, COPG1, DBNDD1, ZNF8, PGAP4, RPL23A, MARCKS, PRKACA, CASP8, BPHL, TMEM222, CTSL, PANX1, HCRT, CYSTM1, ERBB4, EEIG2, TBCK, TMEM237,
SLITRK1, NR2E1, INPP5A, ZFP14, FN3K, PNPLA7, FAM120A2P, PLD6, LRRC4B, CDCP2, TMEM141, EEF1AKMT4-ECE2, RNF175, RPL12, HSD17B1, SLC25A11, TZMP1, SHOX2, IGFL4, FOXC2, TOMM5, RUFY3, KCNK6, TBC1D5, NELFA,
PFDN6, LCN15, INSR, RPP38, TTC39B, GRM6, PLPP6, CATSPERD, IST1, LZTR1, SHISA3, TRPV3, CDC42SE1, NDST2, ORC1, ORC3, COLEC12, CD109, ZBTB45, SOX18, PXDC1, CCDC107, STKLD1, PUM1, INPPL1,
HK1, SARNP, MTG2, PINK1, GDPD4, TMSB15A, SSR4, POFUT1, MPIG6B, IGLV3-32, MMP23B, HEG1, OFD1, SSC5D, BCKDHA, ASPH, GGCX, MKKS, B9D2, DCAF4, ZNF625-ZNF20, NFKB2, SRFBP1, TBC1D30, SLC22A17,
GAR1, USP31, ANGPTL2, FOXD3, SMARCA5, RAPGEF6, CADM1, TAOK3, SRRM4, MTMR9, COPZ1, EIF4G3, NSFL1C, BECN1, CHRNA9, ZNF117, CFAP119, ATP6V0E1, SLC27A6, RAPGEF5, POLR1A, GNAT2, TUBB8, XTBD1, MRPS35,
NUDT16, PGBD5, BZW2, PROM1, GLP2R, ENTREP1, NDUFAF3, ZNF530, KIF16B, ATP6V1G2-DDX39B, TEX101, CNPY4, SNAPC1, TNK2, CYB5R1, EFS, HEY1, BAK1, GHRHR, IFI16, SLC36A1, EMC7, NQO1, ACCS, CAV2,
SCRN2, PRELID3B, TACO1, PAOX, APOL1, NRSN2, ZNF573, MISO1, OR5A2, YIPF3, NINJ1, HEMK2, AP1S2, STAT5B, FAM20C, SPTY2D1, NPRL2, SWSAP1, FAM86B1, NHERF1, BEAN1, HSPA6, DCPH1, CCBE1, KIF19,
ZXDC, ELAC1, H2AC21, CTDSP2, ZDHHC7, FNDC3A, SRXN1, GNPDA2, ZNF675, ECPAS, TDH, TM9SF1, EPM2AIP1, TCEANC2, KLHL32, LATS2, ANTKMT, ZPR1, MYBL1, PREP, UBALD1, SSMEM1, KBTBD8, PLEKHG6, POLM,
BCL2L2, BMP3, SF1, ZNF780B, BLTP2, TSPAN14, MRPL11, LRCH4, IK, MRPS12, ZNF583, HMOX2, HEATR5B, HCFC1, RPS8, AACS, MTNR1A, PRDM4, KDM5B, CDAN1, HLA-C, AJAP1, ADGRB2, ACSS2, PPFIA2,
GMDS, ZFP62, FKBP8, NEK3, ZNF333, FNBP4, PRAG1, SDCBP, TLR1, EIF2S1, ZSCAN1, GGA3, DDX4, STRIP2, CLMP, ERICH1, SMARCA1, TECR, PABIR1, HSD17B11, TUBB4A, ZNF726, SSBP4, OTOA, OBP2A,
TNFRSF6B, NOP2, ELAC2, CISD3, JAGN1, LBH, SRSF12, GCDH, NUP214, TEX26, DCAF1, SLC22A23, LYPD1, CBX4, ADIPOR2, TPBG, FUNDC2, HOXA10, RAPGEF1, PIWIL4, SPTB, DNASE1, LEMD3, KNL1, TMEM67,
TFAM, COPS9, CRCP, DGKD, DTNB, CLN5, HAUS7, DNAAF9, HOXB5, CHGB, PLXNA2, WDR83OS, STAB1, EFCAB13, PARP16, AURKC, ASXL2, PLXNC1, SYT4, FSIP2, GDA, DNAJC5G, DNAH2, NAT10, TBC1D1,
PSME2, AMDHD2, ZGRF1, ZNF428, SH3BP5, TSR3, RIMKLA, ASH2L, MUCL3, TMSB10, EML3, LTK, SOS1, GCSAML, GNB4, SRSF1, LRRC1, RDM1, CPNE2, IGLV6-57, KIAA1549L, PALM, CHPF, IKZF3, PRMT8,
ATP1B1, DUSP22, NUDT8, SYPL1, LCTL, SKAP1, SLC2A2, SMC5, GEMIN6, PODXL2, TDRD12, FBXO9, EMC8, PRDM14, PEX12, PDHB, ARAP3, CSNK1G3, HNRNPUL2, ASIC1, CYP2S1, HPS3, SATB1, MRPS28, ACVR1C,
TTYH2, DNAJC5, ZNF317, ZNF174, MAP4K2, TMEM267, IGHE, STAG2, RRP36, PTK7, FAM120C, PACSIN1, SYDE2, ATP1B3, CCNK, NDUFA3, SH3BP5L, KCNQ4, ACTB, ABCB6, KIAA1958, RPS6KC1, SYS1-DBNDD2, HDAC5, HACD4,
CCT3, ZNF84, RPRD1B, IRS2, BST2, XKR5, SMIM43, TXLNG, ZNF516, TEX15, R3HDM1, CCNO, SUMO3, KRTAP2-3, DEPTOR, STARD7, ANKRD49, HSBP1L1, CTC1, TLK2, DDX27, SSPN, DDX50, BAX, PPDPF,
DDIT4L, MAP6, GPALPP1, DSC2, TMC2, ZNF671, BTBD17, C17orf113, ATP5F1C, BET1L, LITAFD, ILF3, HNF4G, SP5, CEP250, GNAI2, SHANK1, NCBP2L, CNTNAP2, MCM10, H2AC6, CASTOR3P, PASD1, CXCL1, ANKRD13C,
CA6, VSIR, STARD3, ZNF622, GAB4, MPV17L2, CLDN16, DBF4, KDELR3, MGAT5B, KIN, OGFOD3, RYR1, AFF4, DHX40, STIMATE, DOT1L, LTBP3, ZNF585B, MNX1, RAPH1, PEAK3, GABRB3, ERRFI1, GABRA3,
SH2D7, HPS6, TEAD3, FAM234A, GRIPAP1, GALNT12, EDC3, STX11, CDH15, MOB3A, HGSNAT, SYNJ2BP-COX16, TOX3, YARS2, PLIN3, GCHFR, COQ6, NGF, ZAR1L, SHF, PPL, TMEM215, RPS6KB1, ASNSD1, DET1,
GRAMD1A, ZMAT5, XRCC3, EBAG9, MRPL33, RSF1, KCNIP2, CHCHD10, NTN3, DLX1, RPRM, GATD3B, AVL9, ZDHHC19, STARD13, ID3, PNMA6E, RAB19, PRSS3, UBE2Z, RANGRF, CLCN3, ITPA, CNPY3, MRPL52,
COMTD1, TNFRSF8, GAREM1, RAB15, FAAH, LAMA1, NAA15, SLC27A2, ACTR10, FBXO2, PXK, TNFRSF14, RUBCN, GRAMD4, TRIM58, ANKRD12, TMOD2, ST6GALNAC5, IL10RA, ADSS2, ARPIN-AP3S2, SPATA4, SYCN, SPA17, NEURL4,
DALRD3, CEP83, PATZ1, ZSCAN5A, PPP6R3, S100B, LYPD6B, PC, PGF, TBC1D16, ACBD5, SLC25A23, BTBD1, S100PBP, EBP, MEF2C, DGKI, GALNT17, TOR4A, SYNRG, HSF2BP, CEMP1, SLC8B1, NOTUM, ZNF264,
PIH1D2, KCTD12, SULT4A1, CHST11, SLC38A2, PPP1R14D, BCAT1, ZNF584, THOC7, FCGR2A, RBM28, LOC645967, MCMDC2, KCNC4, NOPCHAP1, MAGED2, SMIM38, RFK, G6PD, NFYC, TLR2, IFI30, SP110, SF3B1, MRPL30,
LYNX1, FAAH2, GBF1, SSX7, ZNF730, IRF2BP1, RAF1, ZC3H6, MMD, ENTPD8, RGN, WNT1, KCTD17, ARMC5, EIF4E2, GRN, NEDD1, ANKHD1, AGPS, OCIAD1, SLC25A45, MLLT3, ZNF385C, PRKCH, ARL15,
CLIC6, NLRC5, GHR, TM9SF2, POU4F1, MARK2, PMPCB, UBXN7, PEX11G, SEMA4B, KIF1C, CCSAP, C4orf46, IL18BP, STRN4, PTPN6, KIFC3, EXO1, RABGAP1L, NR0B1, DAAM1, NHLRC4, PRLHR, HES6, HINT1,
PPP2R2D, XRN2, NIBAN2, PTGR3, CCNE1, TRAV13-2, FOSL2, DIO1, MNS1, DPAGT1, AFG2B, ACOT11, OSR2, HS3ST5, CLDN7, MGLL, GLYR1, KLF16, HNF1A, SLC25A42, RNASE11, RALGPS2, TUBB3, IL1RN, MLLT11,
MAGI2, LHFPL4, CWC27, MDFIC, PSMD7, DEAF1, EXOSC3, FAM227A, NAP1L1, GRK5, EIF3M, IFNGR1, SEC23A, CMPK1, PABPC1L, AK5, SERPING1, MAEA, DNAJC8, FAM107B, CXCL14, C1orf54, OPN1SW, TNRC6B, MOSPD1,
CDK5R2, CELF2, C1orf198, LDOC1, TRMT13, RPUSD4, NUDT3, SHTN1, APPBP2, SLC6A2, GPR108, MED26, LVRN, ZNF546, RPL3, CCDC82, CRB2, SLC8A3, KCNAB3, EVI5, TRAPPC1, CD248, UCK1, ATOH7, ANKRD36,
MDP1, SKIC3, FUCA1, TRIM55, RHOC, GSX2, IGFBP6, EIF3F, MAP7D1, CDYL2, BZW1, NRG2, LRRD1, TUFM, ZDHHC21, OTUD3, NPM1, MRPS25, GMFB, TBP, SLC35A5, RPL7A, NCK1, TNFAIP2, U2SURP,
FAM221A, MLF1, ALDOC, GTF3A, AP1S1, LRPAP1, RBM18, ARHGEF37, PRPH, STK33, ZNF816, SLC51A, CCN1, BCO1, IFT22, TEX2, IMMT, CRELD1, FGF18, FLRT2, RNF34, LKAAEAR1, AXL, TOMM7, BCL2L1

Transcription factor: E2F6 (E2F transcription factor 6)
